Organism: Mus musculus
Source: miEAA, miRTarBase mature

microRNAs (5):
- mmu-miR-208a-3p
- mmu-miR-219a-5p
- mmu-miR-223-3p
- mmu-miR-26a-5p
- mmu-miR-499-5p

microRNA set: Sox6
